Organism: Arabidopsis thaliana
Source: AGRIS AtRegNet

DAP-seq targets, PMID 27203113 (944):
AT1G46624, AT5G29028, AT1G35290, AT3G19200, AT1G36030, AT2G03920, AT3G16190, AT3G59460, TL29, MTHFR2, CHX27, AT1G30430, AT2G11600, TPR1, AT4G34760, ESP1, AT4G38560, AT3G30737, AT5G58160, AT3G06180, AT1G66940, AT5G43410, AT4G31460, AT5G15570, AT2G03932,
AT5G02385, AT3G31314, GOS12, AT5G01110, RBP47A, SYN2, AT3G21360, AT2G32000, SHH2, CO, AT2G09795, LECRKA4.2, MOD1, AT4G35785, AT2G06280, AT3G14200, CYS2, AT2G07792, AT1G77680, AT5G22850, PEX5, GH9B8, AT1G53220, HKT1, SDG37,
RR22, AT3G06340, AT5G59660, MAC3A, AT1G69280, AT3G63070, AT3G25495, AT1G16040, REV, AT1G50180, AT5G28280, AT5G03495, AT2G22520, LCR58, AT1G50130, NAC096, AT5G15845, AT4G04260, AT5G05230, XRN4, PLT1, NIT3, AT2G34890, AT5G18650, CcdA,
PAP13, AT1G05840, AT4G24480, Phox2, AT3G43123, AT2G05935, AT1G14940, ACBP1, AT4G12640, AT5G15660, SPIK, AT4G08035, AT1G33300, AT1G29715, PAO5, AT1G18410, AT1G30350, AT2G31981, ARP9, AT1G44160, ATBETAFRUCT4, DAR2, KIN10, AT2G05950, AT3G17890,
BZIP9, AT3G53080, WOX11, AT2G07790, AT3G30805, FAC1, Cpn60beta3, CW7, SAP130a, AT1G49830, AT3G28370, AT3G01310, AT4G08760, AT2G20060, MFDX1, MRL1, DL1E, AT1G35614, AT5G50150, SERAT2;1, AT3G32405, AT5G22490, ABCD1, AT3G57900, AT1G50120,
AT1G23340, AT1G09195, SGF29a, AT2G01010, AT2G24880, PRXR1, AT5G15270, AT3G43430, AT4G08230, AT5G66535, AT5G12085, SWEET14, DPE1, AT1G61840, AT1G15120, XERICO, AT3G51870, AT4G26385, AT3G62336, AT4G39420, AT1G19715, AT3G26265, AT2G11820, AT3G15357, AT4G26130,
AT5G33200, AT1G04040, TOC120, AT5G05570, AT4G08740, Tic22-III, ABCA3, AT2G47480, AT5G54030, AT2G04500, AT1G05675, LCR50, AT1G76050, AT1G75210, AT3G44000, ER, ATM1, OFP6, FAS1, AT5G25102, AT3G10930, AT1G74205, AT2G15360, AT4G37710, scpl3,
AT4G07583, AT5G55830, HEMG2, RBL2, TIM, RPS2, AT3G07250, AT5G50130, MEF19, AT2G27480, AT3G49900, AT3G44440, AT5G57070, AT1G42480, AT2G07550, FNR2, MYB9, AT2G03790, AT1G78995, PDF1.2c, AT4G06547, PRK3, AT3G11402, LACS8, SUVH3,
ITPK4, AT3G06590, IQD6, AT4G07890, AT5G28260, AT2G11630, AT3G29620, AT1G46192, PUB13, HUA2, AT1G44070, AT2G19650, RIK, AT5G48610, AT4G14165, UGLYAH, AT1G27752, AT1G32220, FRO6, CCH, AT1G76270, SK13, UBP13, GIK, SYN4,
BLH4, MCM5, CYP707A2, PCR1, AT5G35657, AT5G03310, AT2G10660, AT4G08092, AT5G60805, AT5G19030, AT2G35850, MYB7, AGO3, SWEET11, AT1G27170, IAGLU, AT5G35950, AT5G11130, CBL2, TH1, VTE5, DFB, AT5G65560, AT1G35980, AT2G39445,
ABCA9, PK1B, NHX2, AT4G29930, AT5G42840, FAF3, AAP3, GlcNAc1pUT2, NIK3, AT2G16668, AT2G37050, AT2G14692, AT1G63490, AT1G77610, AT1G80120, AT5G42730, AT3G45510, AT1G55240, AT1G67785, PRN, AT5G24260, ARR9, AT4G26950, AT1G58050, AT5G28670,
AT2G09880, AT2G15325, CHR17, AT2G30560, SPK1, AT1G09110, AT5G38000, AT5G03140, HMGB1, AT1G02150, AT3G41979, AT3G29633, AT2G15100, AT3G58330, AT1G77670, AT2G23100, AT2G28810, AT1G35480, PIN1, XTH32, MIR781a, AT5G08540, AT1G52000, AT5G46670, AT2G01008,
OLEO3, AT3G16780, AT1G64235, ZCF37, AT5G18990, AT5G47160, MLO8, ACR10, AT1G27330, CYP97A3, AT5G28641, CLE26, PECT1, AT3G06070, AT5G29560, AT1G68980, AT5G23250, GDI2, AT1G11380, AT3G33058, AT1G06470, AT4G00940, PGI1, AT1G60310, AT1G07030,
RRS1, AT4G35710, emb2458, PSD3, AT3G33055, AT1G37030, AT2G15010, AT2G19240, DUF4, AT1G77095, AT3G24110, CAM6, AT1G12670, SEOa, AT1G44790, NDT1, HA8, ASP2, AT5G45730, AT3G32902, PSK4, AT1G09740, PMEPCRF, AT1G22100, AT3G49950,
AT1G21150, SOL1, SQE6, AT3G13228, CKL6, AT4G17587, AT3G32023, AT1G55430, AT3G27400, AT5G44770, AT5G15680, MIR158b, AT5G50420, AT1G80640, AT3G12835, AT3G23390, AT5G66220, AT4G19130, AT4G09750, AT1G47946, DRM2, PPD1, NRPD2B, AT3G42900, AT2G06040,
AT2G12860, EMB3011, AT1G54600, AT1G41893, AT3G30590, AT1G02670, CLA1, AT2G25760, SS1, AT3G21320, AT5G12410, AT1G29000, ZAP1, AT4G11355, AT1G66130, AT1G67350, AT3G29220, AT5G33330, AT5G58660, PERK12, AT4G09790, AT1G58248, PGK1, GLR2.9, AT4G15390,
AT4G14390, ARFB1C, CLPR1, AT1G11620, CIPK5, AT1G49210, AT2G13170, AT1G51130, AT1G14518, LPP4, AT2G10265, AT1G52360, AT1G48210, STP6, AT1G04425, WRKY49, MVD1, AT1G73875, AT5G28053, AT1G10640, ATOZI1, BRS1, AT1G27710, AT4G10550, AT3G42330,
TED7, AT1G70870, AT2G07791, AT4G08090, FLA1, ckl8, AT3G01860, AT1G19040, SEC10, IAA9, VAMP713, AT5G14370, AT1G02040, AT2G41050, AT5G11090, AT1G62850, AT3G47140, BZIP25, AT1G05950, TRM25, LRR XI-23, AT1G06149, TMAC2, DFL2, AT1G21651,
RHD1, AT3G04855, AT1G30130, AT1G69570, AT4G17310, AT2G20350, FRO1, AT3G07300, AT2G29180, AT2G25460, DSK2, AT1G16550, AT1G48150, AT3G30831, AT3G30600, AT2G12770, AT3G55700, TRZ1, AT3G12880, DPD1, AT1G26320, AT4G17410, AT1G01630, TIM10, VDAC4,
AT3G45160, AT5G57655, AT4G35130, AT2G06080, ATIM, SVL1, AT2G39710, AT1G63010, AT2G01060, AT1G62030, MGH3, AT2G36690, AT1G45120, AT2G14950, AT2G24230, La2, AT5G03377, AT1G34250, AT2G23370, AT1G73020, AT3G32917, BI1, AT5G19390, GGT1, TBL11,
AT3G23605, AT5G57290, CALS5, VIP5, AT2G27500, AT2G24440, AT1G19420, CYP94B3, PLR1, AT2G21440, AT4G21930, AT2G05500, AT1G52610, AT5G25820, AT4G02340, AT4G07770, AT5G36296, AT2G16080, SETH6, RABB1a, RIP1, BGAL1, AT3G30848, MSRB7, SCO3,
MYB106, AT2G25780, AT5G60430, bZIP42, AT3G54290, MYB32, SDG25, AT2G02870, RPS1, AT5G59990, AT3G43880, PDF1B, AT1G59660, AT5G02000, CYP707A3, ARF3, ABCI14, AT3G44830, UGE5, PSRP2, AT3G26250, AT2G30450, AT1G48080, LCR43, AT5G37125,
AT2G26920, AT2G07521, AT2G12640, AT4G08351, AT4G09432, AT4G17718, AT3G28650, AT3G30841, XCP1, WAK1, AT4G26120, ATLIG4, AT5G50990, GR1, WRKY51, cICDH, AT5G57250, GSTU6, MES16, AT2G19880, UBP14, AT2G26680, AT4G03010, AT4G19590, AT5G52410,
TIL1, AT1G74640, AT5G37790, AT2G16380, AT2G15800, AT5G30102, AT5G02920, PP2-A13, AT4G30310, AT4G17140, AT1G60120, PIRL8, AT3G18779, MBD02, AT5G45510, AT1G67328, AT1G35537, AT1G56100, AT1G03590, AT2G43160, AT3G42590, LCR84, AT1G38149, RBL15, AT1G16760,
AT3G52055, AT4G28650, KCS18, ARA6, SAMC1, FLU, AT5G59770, TT4, AT5G06060, AT5G14120, AT5G18040, CDF2, AT4G01340, SOB3, TIM50, AT1G23700, AT1G15175, AT4G04390, AT5G66180, AT1G43920, PUR5, MAB1, AT5G47920, AT1G69760, MYB72,
WNK2, ABCB4, AT3G56408, AT5G04480, AT1G78865, AT2G22620, AT5G57400, AT5G35050, AT3G57630, AT3G26140, RanBPM, AT4G06583, MLO12, GPX2, GH9C2, RGF2, AT5G58110, AT1G54070, AT4G13710, RFR1, AT1G30060, AT2G28280, AT2G38510, AT1G11070, EMB269,
GRF4, AT1G64540, AT5G10570, AT4G05060, ZIP2, DDI1, AT1G76590, AT3G27999, AT5G05140, AT1G65200, PIF3, AT1G25300, MTO2, DIN2, AT2G22807, GSL03, AT3G44140, ABCG23, AT1G32390, AT1G31900, AT3G44510, AT1G55800, AT5G22560, AT1G09932, CYP722A1,
DEL1, ILR1, AT3G30839, AT5G65180, AT4G40045, AT2G34150, MCT2, AT4G02100, YUC3, WAK3, AT4G37100, CAM1, AT5G33270, AT4G31240, AT1G25988, AT2G07420, AT1G61360, SRS3, SUT4, AT1G17285, AT1G78250, STZ, AT1G70020, NRS/ER, AT5G17233,
AT2G15045, AT2G16592, AT3G47890, HRB1, AT1G52560, AT1G09200, AT1G26970, NAT7, IQD3, AT3G15040, AT5G29550, AT5G24155, AT2G41745, PUM2, AT3G06870, ATH9, AT2G11330, AT3G09385, AT5G59260, BGAL9, CSD1, AT2G36570, AT2G18196, AT3G33109, AT2G32970,
AT4G07415, AT1G47465, AT5G47540, KT1, AT2G38970, AT3G42792, AT5G42232, AT1G74840, AT4G22440, PP2-B8, AT4G07458, SIAR1, AT1G34095, AT4G35910, AT5G58530, CRT3, AT3G55840, ESR1, AT2G21905, MGT5, AT3G51140, AT5G47928, AT5G16280, TOZ, AT4G12810,
AT1G02305, AT4G02930, AT2G10520, AT5G60700, HB-3, AT1G21490, XLG1, AT5G21030, AT1G26930, AT2G25312, AT5G65660, AT2G05390, AT3G51340, AT5G16100, AT3G07090, HUB1, AT2G05600, AT2G17920, AT3G05640, AT3G16350, TES, AT2G03860, AT2G38465, AT1G20380, AT2G31005,
MAX2, CCT1, AT2G23690, BZO1, AT1G09710, AT1G48590, AT1G62766, AT5G60590, AT4G39985, TPS5, AT3G44093, LSM3B, AT1G70944, AT5G28605, HLL, AT2G39420, NS1, AT3G62080, GTR1, AT3G11773, AT3G07290, CPI1, APX3, AT3G17120, AT3G07860,
AT1G49610, ARABIDILLO-2, EMB3147, GSTU15, PFD3, MGP2, AT1G76660, AT5G60610, AT4G02620, AT3G28580, AT4G37570, AT5G13485, AT3G04250, AT3G28315, TTL1, AZI1, AT2G06822, AT5G38035, XIC, Rap2.6L, AT1G52120, AT2G10226, CLE5, AT1G56460, LUG,
DREB26, TBL2, AT3G02250, AT2G25950, VFB1, NRPB8A, H2AXA, AT1G24060, AT1G44674, AT2G35070, DI21, AT5G51510, AT5G19510, GL2, EME1B, AT5G67350, MIR417, AT1G12330, AT3G46710, AT2G10040, GSL04, RUS6, AT1G41755, UGT71C3, AT5G47790,
AT5G62800, TBP2, ZML2, AT2G10230, SPDS3, TIP5;1, AT3G14970, AT5G20580, ZIP1, ZIGA4, FOLK, AT2G47630, AT2G04470, ACC2, AT4G22513, AT2G01023, AT1G49560, AT1G12660, AT1G57710, AT4G04375, AT4G15953, AT4G11540, HAP13, UMAMIT32, AT1G70420,
CYP735A2, AT1G71240, AT2G17970, GRP17, AT3G50755, DES-1-LIKE, AT3G14840, AT2G23780, AT5G06380, XTH28, LGO, SCA3, AT3G28830, FIP37, AT5G42645, AT5G55780, RPS10, UBC20, AT1G80620, AT1G18270, AT1G36936, AT3G21020, BBX15, AT4G21705, MPL1,
AT5G08340, AT1G07920, AT1G21475, AT5G30390, ZIP7, AT3G46810, XBAT35, UGD1, SYTB, EIF2 ALPHA, SIR, AT1G04680, AT5G24740, AT2G28480, AOAT2, AT2G43340, AT2G16450, AT1G45243, AT2G47250, RHM1, AFP1, PLDP1, SIM, AT2G16750, AT4G06752,
AT1G09730, AT2G41730, AT1G48290, AT2G31215, CSLG2, EMB3144, AT2G13920, CIPK12, PAL2, BGAL11, AT4G24060, TAS1B, AT5G40710, HSP60, AT1G10090, AT1G67130, AT4G03460, TRI, AMT1;2

Transcription factor: AT1G47655
